Organism: Homo sapiens
Source: miEAA, miRWalk GO mature

microRNAs (25):
hsa-miR-130b-3p hsa-miR-1-3p hsa-miR-20b-5p hsa-miR-613 hsa-miR-10b-5p hsa-miR-519d-3p hsa-miR-21-5p hsa-miR-130a-3p hsa-miR-19a-3p hsa-miR-22-3p hsa-miR-138-5p hsa-miR-7-5p hsa-miR-141-3p hsa-miR-215-5p hsa-miR-615-3p hsa-miR-27b-3p hsa-miR-335-5p hsa-miR-26b-5p hsa-miR-124-3p hsa-miR-26a-5p hsa-miR-758-3p hsa-miR-192-5p hsa-miR-27a-3p hsa-miR-33a-5p hsa-miR-33b-5p

microRNA set: GO0010887 negative regulation of cholesterol storage
